positive regulation of lipid storage (GO:0010884)
Homo sapiens, miEAA, GO Annotations indirect mature

microRNAs (183):
hsa-miR-3922-5p, hsa-miR-302f, hsa-miR-6893-5p, hsa-miR-6722-5p, hsa-miR-767-5p, hsa-miR-3928-5p, hsa-miR-6799-5p, hsa-miR-6780a-5p, hsa-miR-127-5p, hsa-miR-16-5p, hsa-miR-6779-5p, hsa-miR-6869-5p, hsa-miR-651-5p, hsa-miR-6783-3p, hsa-miR-3194-5p, hsa-miR-3934-5p, hsa-miR-186-3p, hsa-miR-3689d, hsa-miR-624-5p, hsa-miR-3929, hsa-miR-365b-5p, hsa-miR-6778-3p, hsa-miR-125a-3p, hsa-miR-1184, hsa-miR-3689b-3p,
hsa-miR-575, hsa-miR-4418, hsa-miR-6785-5p, hsa-miR-6787-3p, hsa-miR-30c-2-3p, hsa-miR-6134, hsa-miR-4478, hsa-miR-548p, hsa-miR-499b-5p, hsa-miR-6876-5p, hsa-miR-335-5p, hsa-miR-148b-3p, hsa-miR-6889-3p, hsa-miR-3689c, hsa-miR-1304-3p, hsa-miR-658, hsa-miR-6784-3p, hsa-miR-138-5p, hsa-miR-339-3p, hsa-miR-6858-3p, hsa-miR-216b-5p, hsa-miR-9-3p, hsa-miR-7151-3p, hsa-miR-1273h-5p, hsa-miR-4649-5p,
hsa-let-7a-5p, hsa-miR-6851-5p, hsa-miR-640, hsa-miR-6890-3p, hsa-miR-296-5p, hsa-miR-4768-3p, hsa-miR-98-5p, hsa-miR-509-5p, hsa-miR-6862-3p, hsa-miR-1911-5p, hsa-miR-377-5p, hsa-miR-7703, hsa-miR-146a-5p, hsa-miR-4465, hsa-miR-4638-5p, hsa-miR-455-3p, hsa-miR-7160-5p, hsa-miR-4284, hsa-miR-509-3-5p, hsa-miR-6790-3p, hsa-miR-665, hsa-miR-6504-3p, hsa-miR-7106-5p, hsa-miR-6877-3p, hsa-miR-149-3p,
hsa-miR-216a-5p, hsa-miR-4432, hsa-miR-7847-3p, hsa-miR-30c-1-3p, hsa-miR-4753-5p, hsa-miR-4486, hsa-miR-378g, hsa-miR-5690, hsa-miR-887-5p, hsa-miR-155-5p, hsa-miR-6821-3p, hsa-miR-1827, hsa-miR-122-5p, hsa-miR-6086, hsa-miR-4537, hsa-miR-504-3p, hsa-miR-513c-5p, hsa-miR-3130-3p, hsa-miR-4635, hsa-miR-500b-3p, hsa-miR-4728-5p, hsa-miR-552-3p, hsa-miR-6516-5p, hsa-miR-3135b, hsa-miR-4476,
hsa-miR-8052, hsa-miR-139-5p, hsa-miR-508-3p, hsa-miR-26a-5p, hsa-miR-4772-3p, hsa-miR-320e, hsa-miR-3689a-3p, hsa-miR-4793-3p, hsa-miR-544a, hsa-miR-7156-3p, hsa-miR-514b-5p, hsa-miR-92a-3p, hsa-miR-4676-5p, hsa-miR-4252, hsa-miR-6742-3p, hsa-miR-219b-3p, hsa-miR-764, hsa-miR-7843-3p, hsa-miR-199a-5p, hsa-miR-6808-5p, hsa-miR-3199, hsa-miR-1227-3p, hsa-miR-1224-3p, hsa-miR-4674, hsa-miR-150-5p,
hsa-miR-1247-3p, hsa-miR-589-3p, hsa-miR-485-5p, hsa-miR-15a-5p, hsa-miR-6852-5p, hsa-miR-5683, hsa-miR-562, hsa-miR-378a-5p, hsa-miR-6499-3p, hsa-miR-5001-3p, hsa-miR-6512-3p, hsa-miR-502-5p, hsa-miR-661, hsa-miR-4437, hsa-miR-6738-3p, hsa-miR-6883-5p, hsa-miR-3192-5p, hsa-miR-1297, hsa-miR-24-3p, hsa-miR-34a-5p, hsa-miR-1324, hsa-miR-1307-3p, hsa-miR-5697, hsa-miR-4522, hsa-miR-6806-3p,
hsa-miR-766-3p, hsa-miR-6788-5p, hsa-miR-6849-3p, hsa-miR-890, hsa-miR-885-5p, hsa-miR-6729-5p, hsa-miR-21-5p, hsa-miR-6720-5p, hsa-miR-1343-3p, hsa-miR-6741-3p, hsa-miR-30b-3p, hsa-miR-29a-3p, hsa-miR-6884-5p, hsa-miR-939-3p, hsa-miR-124-3p, hsa-miR-1306-5p, hsa-miR-6819-3p, hsa-miR-4649-3p, hsa-miR-26b-5p, hsa-miR-146b-5p, hsa-miR-5698, hsa-miR-550b-2-5p, hsa-miR-9-5p, hsa-miR-4722-5p, hsa-miR-365a-5p,
hsa-miR-7151-5p, hsa-miR-296-3p, hsa-let-7b-5p, hsa-miR-25-5p, hsa-miR-4438, hsa-miR-940, hsa-miR-5186, hsa-miR-6880-5p
